peptidyl-serine phosphorylation
Homo sapiens, Gene Ontology annotations

The phosphorylation of peptidyl-serine to form peptidyl-O-phospho-L-serine.

Identifier: GO:0018105
Parent terms: is a protein phosphorylation
Child terms with annotated genes: peptidyl-serine autophosphorylation (4)
Aspect: biological process
Evidence codes: IDA direct assay; IGI genetic interaction; IMP mutant phenotype; ISS sequence or structural similarity; TAS traceable author statement

Genes annotated directly (32):
- AKT1 (AKT serine/threonine kinase 1): involved in, IDA PMID:16139227
- AURKA (aurora kinase A): involved in, IMP PMID:28218735
- BRSK1 (BR serine/threonine kinase 1): acts upstream of or within, IDA PMID:15150265
- CDK2 (cyclin dependent kinase 2): involved in, IDA (has input EEF2; causally upstream of negative regulation of peptidyl-threonine phosphorylation; has input EEF2) PMID:23184662
- CDK5R1 (cyclin dependent kinase 5 regulatory subunit 1): involved in, IDA (has input LMTK2) PMID:12832520
- CSNK2A1 (casein kinase 2 alpha 1): involved in, IDA (has input TTI1; has input TELO2) PMID:24657168
- GSK3B (glycogen synthase kinase 3 beta): acts upstream of or within, IDA PMID:11104755; IDA PMID:14744935
- HIPK2 (homeodomain interacting protein kinase 2): involved in, IDA PMID:33591310
- HIPK3 (homeodomain interacting protein kinase 3): involved in, ISS PMID:11034606
- IKBKB (inhibitor of nuclear factor kappa B kinase subunit beta): involved in, IDA (has input RPS3) PMID:21399639; IDA PMID:25326418
- LMTK2 (lemur tail kinase 2): involved in, IDA PMID:16887929
- MAP4K1 (mitogen-activated protein kinase kinase kinase kinase 1): involved in, IDA PMID:11053428; IDA PMID:24362026
- MAPK8 (mitogen-activated protein kinase 8): involved in, IDA PMID:21095239; IDA PMID:22966201
- MORC3 (MORC family CW-type zinc finger 3): acts upstream of or within, IDA PMID:17332504
- NEK6 (NIMA related kinase 6): involved in, IDA PMID:19001501
- PCK1 (phosphoenolpyruvate carboxykinase 1): involved in, IDA PMID:32322062
- PDK3 (pyruvate dehydrogenase kinase 3): involved in, IDA PMID:11486000
- PRKCD (protein kinase C delta): involved in, IDA PMID:18285462
- PRKDC (protein kinase, DNA-activated, catalytic subunit): acts upstream of or within, IDA PMID:15194694 | involved in, IDA PMID:32103174
- PRKX (protein kinase cAMP-dependent X-linked catalytic subunit): involved in, IDA PMID:16491121
- ROCK1 (Rho associated coiled-coil containing protein kinase 1): involved in, IDA (has input PFN1) PMID:18573880
- RPS6KB1 (ribosomal protein S6 kinase B1): involved in, IMP PMID:28178239
- SMG1 (SMG1 nonsense mediated mRNA decay associated PI3K related kinase): involved in, IDA PMID:11544179; TAS PMID:14636577; IDA PMID:15175154
- SRPK2 (SRSF protein kinase 2): involved in, IGI with SF1 PMID:26167880
- STK39 (serine/threonine kinase 39): involved in, IMP PMID:10980603
- STK4 (serine/threonine kinase 4): involved in, IDA (has input FOXO3; happens during cellular response to oxidative stress) PMID:16751106
- TBK1 (TANK binding kinase 1): involved in, IDA PMID:25636800
- TGFBR1 (transforming growth factor beta receptor 1): involved in, IDA PMID:15761148
- TNKS (tankyrase): acts upstream of or within, IDA PMID:17026964
- TTBK2 (tau tubulin kinase 2): involved in, IDA PMID:21548880; IDA PMID:30375385
- UHMK1 (U2AF homology motif kinase 1): involved in, ISS
- ULK1 (unc-51 like autophagy activating kinase 1): involved in, IDA PMID:25126726

Further genes annotated to more specific terms (4):
ATM, TNNI3K, PIKFYVE, MAP2K2
